# UDP-N-acetylgalactosamine biosynthetic process

Organism: Pseudomonas aeruginosa PAO1
Source: Gene Ontology annotations
Aspect: biological process
Evidence codes: IEA electronic annotation

The chemical reactions and pathways resulting in the formation of UDP-N-acetylgalactosamine, a substance composed of N-acetylgalactosamine, a common structural unit of oligosaccharides, in glycosidic linkage with uridine diphosphate.

Genes annotated directly (1):
- murA (UDP-N-acetylglucosamine 1-carboxyvinyltransferase): involved in, IEA

Identifier: GO:0019277
Synonyms: UDP-N-acetylgalactosamine anabolism; UDP-N-acetylgalactosamine biosynthesis; UDP-N-acetylgalactosamine formation; UDP-N-acetylgalactosamine synthesis
Parent terms: is a nucleotide-sugar biosynthetic process; is a UDP-N-acetylgalactosamine metabolic process; is a amino sugar biosynthetic process
